Organism: Rattus norvegicus
Source: miEAA, KEGG mature

microRNAs (4):
rno-let-7a-5p, rno-miR-1-3p, rno-miR-181d-3p, rno-miR-290

microRNA set: Phototransduction
